cell cycle phase transition
Danio rerio, ZFIN single-gene phenotypes, by affected structure or process

The cell cycle process by which a cell commits to entering the next cell cycle phase.

Identifier: GO:0044770
Synonyms: cell cycle transition
Parent terms: is a cell cycle process
Child terms with annotated genes: mitotic cell cycle phase transition (10); cell cycle G2/M phase transition (2); cell cycle G1/S phase transition (1)
Aspect: biological process

Genes whose perturbation gives this phenotype (1):
- mafba (MAF bZIP transcription factor Ba): (decreased process quality) mafba<hzu17/hzu17> ZDB-PUB-211129-55

Further genes annotated to more specific terms (10):
wdr36, rnu12, llgl1, cdh2, cetn4, pals1a, rb1, mybl2b, cdk5rap3, depdc1b
